Organism: Macaca mulatta
Source: Gene Ontology annotations
Aspect: molecular function
Evidence codes: IEA electronic annotation

Genes annotated directly (1):
- ABCA4 (ATP binding cassette subfamily A member 4): enables, IEA

GO term: N-retinylidene-phosphatidylethanolamine flippase activity
Catalysis of the movement of N-retinylidene-N-retinylphosphatidylethanolamine from the exoplasmic to the cytosolic leaflet of a membrane, using energy from the hydrolysis of ATP.
Identifier: GO:0140347
Synonyms: N-retinylidene-phosphatidylethanolamine flippase activity (exoplasmic to cytosolic leaflet)
Parent terms: is a flippase activity
